Mumps virus strain SBL-1: curated Gene Ontology annotations
Source: UniProt-GOA
Evidence codes: ISS sequence or structural similarity

host cell cytoplasm (cellular component, GO:0030430)
- N (Nucleoprotein): located in, ISS

host cell plasma membrane (cellular component, GO:0020002)
- SH (Small hydrophobic protein): located in, ISS

virion membrane (cellular component, GO:0055036)
- SH: located in, ISS
- HN (Hemagglutinin-neuraminidase): located in, ISS

exo-alpha-sialidase activity (molecular function, GO:0004308)
- HN: enables, ISS
